microRNA set: Inflammation
Species: Rattus norvegicus
Database: miEAA, miRWalk Diseases mature

microRNAs (1):
rno-miR-145-5p
